Agroclavine
Homo sapiens, DSigDB

Evidence: ChEMBL activity

Targets (3):
- CYP2D6 (cytochrome P450 family 2 subfamily D member 6 (gene/pseudogene)): Potency 1995.3 nM
- MAPT (microtubule associated protein tau): Potency 15848.9 nM
- EHMT2 (euchromatic histone lysine methyltransferase 2): Potency 44668.4 nM
